# mating pheromone activity

Organism: Aspergillus nidulans FGSC A4
Source: Gene Ontology annotations
Aspect: molecular function
Evidence codes: ISA sequence alignment

The activity of binding to and activating specific cell surface receptors, thereby inducing a behavioral or physiological response(s) from a responding organism or cell that leads to the transfer or union of genetic material between organisms or cells. The mating pheromone can either be retained on the cell surface or secreted.

Genes annotated directly (1):
- ppgA (mating alpha-pheromone PpgA): enables, ISA PMID:12949156

Identifier: GO:0000772
Parent terms: is a pheromone activity
